D-ribose metabolic process
Arabidopsis thaliana, Gene Ontology annotations

The chemical reactions and pathways involving D-ribose (ribo-pentose). As beta-D-ribofuranose, D-ribose forms the glycose group of all ribonucleosides, ribonucleotides and ribonucleic acids, and also of ribose phosphates, various glycosides, some coenzymes and some forms of vitamin B12.

Identifier: GO:0006014
Synonyms: D-ribose metabolism
Parent terms: is a pentose metabolic process
Child terms with annotated genes: D-ribose catabolic process (1)
Aspect: biological process
Evidence codes: IEA electronic annotation

Genes annotated directly (1):
- AT1G17160 (pfkB-like carbohydrate kinase family protein): involved in, IEA
